GO term: response to thyrotropin-releasing hormone
Species: Rattus norvegicus
Database: Gene Ontology annotations
Description: Any process that results in a change in state or activity of a cell or an organism (in terms of movement, secretion, enzyme production, gene expression, etc.) as a result of a thyrotropin-releasing hormone (TRH) stimulus. TRH increases the secretion of thyroid-stimulating hormone by the anterior pituitary.
Identifier: GO:1905225
Synonyms: response to protirelin
Parent terms: is a response to peptide hormone
Child terms with annotated genes: cellular response to thyrotropin-releasing hormone (3)
Aspect: biological process
Evidence codes: IEP expression pattern

Genes annotated directly (2):
- F2 (coagulation factor II, thrombin): involved in, IEP PMID:18336749
- F7 (coagulation factor VII): involved in, IEP PMID:21382270

Further genes annotated to more specific terms (3):
Socs3 Socs1 Tshr
